negative regulation of macrophage migration (GO:1905522)
Mus musculus, miEAA, GO Annotations indirect mature

microRNAs (24):
mmu-miR-466a-5p, mmu-miR-882, mmu-miR-669j, mmu-miR-669i, mmu-miR-3473a, mmu-miR-466n-5p, mmu-miR-185-5p, mmu-miR-9-5p, mmu-miR-324-3p, mmu-miR-466h-5p, mmu-miR-448-3p, mmu-miR-669f-3p, mmu-miR-34b-5p, mmu-miR-466e-5p, mmu-miR-24-3p, mmu-miR-1187, mmu-miR-466p-5p, mmu-miR-26a-5p, mmu-miR-466m-5p, mmu-miR-466j, mmu-miR-669m-5p, mmu-miR-467f, mmu-miR-466f-3p, mmu-miR-758-3p
